macrophage migration
Homo sapiens, Gene Ontology annotations

The orderly movement of a macrophage from one site to another.

Identifier: GO:1905517
Parent terms: is a mononuclear cell migration; is a myeloid leukocyte migration
Child terms with annotated genes: macrophage chemotaxis (13)
Aspect: biological process
Evidence codes: IEA electronic annotation; ISS sequence or structural similarity

Genes annotated directly (1):
- CCR2 (C-C motif chemokine receptor 2): involved in, ISS; IEA

Further genes annotated to more specific terms (13):
- LGALS3 (galectin 3)
- CCL3 (C-C motif chemokine ligand 3)
- CXCL17 (C-X-C motif chemokine ligand 17)
- EDNRB (endothelin receptor type B)
- CORO1C (coronin 1C)
- SAA1 (serum amyloid A1)
- CCL2 (C-C motif chemokine ligand 2)
- MMP2 (matrix metallopeptidase 2)
- AZU1 (azurocidin 1)
- CKLF (chemokine like factor)
- CCL5 (C-C motif chemokine ligand 5)
- TAFA4 (TAFA chemokine like family member 4)
- EDN2 (endothelin 2)
